Structure: rostral octaval nucleus
Species: Danio rerio
Database: Alliance of Genome Resources curated wild-type expression
Description: Octaval sensory nucleus located rostral to the magnocellular octaval nucleus and arches dorsally around the descending trigeminal root. Receives some vestibular information and is part of the vestibulo-ocular reflex circuitry and projects to abducens and oculomotor nuclei and descends to the spinal cord. From Neuroanatomy of the Zebrafish Brain.
Identifier: ZFA:0000274
Synonyms: anterior octaval nucleus; nucleus octavus anterior
Parent terms: is a octaval nerve sensory nucleus
Aspect: zebrafish anatomy

Genes expressed here (7):
- cadm2a (cell adhesion molecule 2a): (Adult, RNA in situ) PMID:18095341
- cadm2b (cell adhesion molecule 2b): (Adult, RNA in situ) PMID:18095341
- cadm3 (cell adhesion molecule 3): (Adult, RNA in situ) PMID:18095341
- cadm4 (cell adhesion molecule 4): (Adult, RNA in situ) PMID:18095341
- kiss1ra (KISS1 receptor a): (Adult, immunohistochemistry) PMID:31471710
- mir34a (microRNA 34a): (Adult, RNA in situ) PMID:17711588
- slc2a3a (solute carrier family 2 member 3a): (Adult, RNA in situ) PMID:31507372
